Syrmaticus reevesii: curated Gene Ontology annotations
Source: UniProt-GOA
Evidence codes: ISS sequence or structural similarity

mitochondrial inner membrane (cellular component, GO:0005743)
- MT-CYB (Cytochrome b): located in, ISS
